# Charcot-Marie-Tooth disease axonal type 2L

Organism: Rattus norvegicus
Source: Alliance of Genome Resources disease annotations
Evidence codes: IEA electronic annotation

A Charcot-Marie-Tooth disease type 2 that has material basis in mutation in the HSPB8 gene.

Associated genes (4):
- Cryaa (crystallin, alpha A): implicated via orthology, IEA based on Hsp67Bc (Dme)
- Cryab (crystallin, alpha B): implicated via orthology, IEA based on Hsp67Bc (Dme)
- Hspb2 (heat shock protein family B (small) member 2): implicated via orthology, IEA based on Hsp67Bc (Dme)
- Hspb8 (heat shock protein family B (small) member 8): implicated via orthology, IEA based on HSPB8 (Hsa)

Identifier: DOID:0110174
Synonyms: autosomal dominant Charcot-Marie-Tooth disease type 2L; axonal Charcot-Marie-Tooth disease, autosomal dominant, type 2L; axonal Charcot-Marie-Tooth neuropathy, type 2L; Charcot-Marie-Tooth disease, type 2L; CMT2L
Parent terms: is a Charcot-Marie-Tooth disease type 2; is a autosomal dominant disease
